Organism: Homo sapiens
Source: ChEA3 tissue library, pancreas
Content: genes co-expressed with the factor in samples of this tissue

Co-expressed genes (300):
SMS, GLO1, PPAT, ARSK, DKKL1, ABCB7, RBBP7, CCT4, FSD1, NCBP2, GGH, SCML2, NIPSNAP2, MSH6, OLA1, HDAC2, RYK, LRRC40, C4orf46, BZW2, PHF6, EXTL2, KPNA2, ZNF354A, MSH2,
TBP, GCNT2, PIM2, DCUN1D5, THOC3, RBBP4, SFXN1, AIFM1, AASDHPPT, VTA1, NUDT11, RP3-382I10.7, HNRNPLL, CKAP2, USP39, TXNDC12, NPM1, TESMIN, LYPLA1, HMGB3, TMEM237, ELAVL1, CDK7, C9orf40, EIF2S3,
CPSF3, SLC39A10, CCNG1, TTK, USP28, TUBB4A, WDCP, CBX1, PARPBP, FXR1, NUF2, CCT8, GEMIN8P4, NDC1, FBXO5, BFSP1, PMS2P10, TCP10L, CDC25C, PACC1, PCOLCE2, DLGAP5, C18orf54, YWHAQ, TIMM23,
GFM2, MRPL30, CYB5B, DCPH1, HMGN1, HSPD1, RTN4IP1, NIPSNAP1, MAD2L1, TBCE, RP11-329A14.1, BOD1, CAP2, COQ2, DESI2, CCNA2, IMMT, CCDC117, RAET1K, USP10, ZFP69B, NEK2, CIB2, CDK1, SELENOV,
ANP32A, IGF2BP2, LIN9, TXNRD3, SAE1, ATP5F1B, DEPDC1, CDC23, WDR75, PSMD11, GCSHP5, C5orf34, UBE2G1, TOB2P1, CSNK2A1, CTPS2, ORC3, KRAS, ALDH7A1, GMPS, PANK1, UBE2E3, BUB1, MRPS6, PRKCI,
PAICS, RP11-216L13.17, NEDD1, STMN1, BORCS7-ASMT, TMEM123, PJVK, ZMYM1, GART, MTFR2, ANP32E, ECT2, PAQR3, RTTN, DONSON, KIAA1191, TMEM221, G2E3, CERS1, PMS2P1, FAM216A, IPO11, ADAM17, C5orf22, SUPV3L1,
RUMY4, BTN2A3P, DLX1, CENPN, ZNF30, NEMP1, MRPS10, MBTPS2, NLN, ZNF217, UNG, GTF3C3, PPIL1, STK26, RAD54B, TAF5, HDAC3, RUMY1, PARD6G, RPA1, SLC25A15, UBE2A, SMNDC1, NUSAP1, CKAP5,
C6orf118, SHCBP1, ZWILCH, NUDCD1, MND1, RBMX, LANCL1, SLC16A1, CFAP57, SUV39H2, CDCA2, IGF2BP3, UPK1A, DDX47, DLX4, CASTOR1, RAP2C, FAM86JP, RFC3, PRMT3, SPDL1, ZNF177, PMCH, PHB1, ZFP2,
CCNB2, CCNE1, PLK4, GEMIN5, ALG8, RCN1, ILF2, CFAP298, ZNF280C, MORF4L2, ATIC, ORC5, GJC1, KNSTRN, NDC80, EPOP, POGLUT2, BIRC5, ARL6IP6, ETV5, MAP3K7, ADH5, DLGAP1, PIANP, ARMC12,
YARS2, USP14, ERCC6L, NONO, SINHCAF, ACTRT3, WNT8B, CEP57L1, ZKSCAN4, CDK2, RNF182, PDHA1, ECHDC1, CSE1L, CHST13, RFC4, HOXB2, WDHD1, RFC2, PPIA, FARSB, PBK, SNX7, PARP2, MLF1,
ADGRG6, PMS1, E2F5, C1QL4, RUVBL1, WASF1, KDM1A, FMNL2, ZNF670, ALG6, CSTF2, CDCA7, CENPH, CHEK2, CDK16, ACOT7, PTGES3, ZC3HC1, VIM, DNAI3, DUXAP8, KCNN1, ZBTB9, RUMY2, SLC38A2,
TLE6, TNNT1, ASIC1, ACTL6A, NKRF, ULBP3, CDC7, SUPT3H, MAD2L2, TOPBP1, LSM12, DTL, PDHX, FAM220CP, KIF2C, MELK, ST20-MTHFS, KIF11, BUB1B, HACD2, TMPO, NUP37, YWHAE, CDKL3, PHF13

Transcription factor: ZNF391 (zinc finger protein 391)
